ABpraaapppap
Caenorhabditis elegans, WormBase anatomy annotations

embryonic cell

Identifier: WBbt:0006657
Parent terms: is a apoptotic cell; is a embryonic cell

Genes expressed here (4):
- egl-18 (Putative transcription factor egl-18): WBPaper00004833
- elt-6 (Transcription factor elt-6): WBPaper00004833
- hcp-3 (Histone H3-like centromeric protein hcp-3): uncertain, WBPaper00005281
- ten-1 (EGF-like domain-containing protein;Teneurin-1;Tox-GHH domain-containing protein): WBPaper00025239
